# WNT9B

Organism: Homo sapiens
Source: miEAA, miRTarBase mature

microRNAs (24):
hsa-miR-1275 hsa-miR-27a-3p hsa-miR-27b-3p hsa-miR-324-3p hsa-miR-3614-5p hsa-miR-4271 hsa-miR-4436b-5p hsa-miR-4525 hsa-miR-4665-5p hsa-miR-4723-5p hsa-miR-4725-3p hsa-miR-4764-3p hsa-miR-5010-5p hsa-miR-513a-5p hsa-miR-5189-3p hsa-miR-5193 hsa-miR-5698 hsa-miR-625-5p hsa-miR-6751-5p hsa-miR-6780b-5p hsa-miR-6803-5p hsa-miR-6870-5p hsa-miR-7109-5p hsa-miR-7111-5p
